Organism: Mus musculus
Source: miEAA, miRPathDB GO Biological process mature

microRNAs (3):
mmu-miR-1949, mmu-miR-133a-3p, mmu-miR-133b-3p

microRNA set: kidney epithelium development
